GO term: hyperosmotic salinity response
Species: Saccharomyces cerevisiae S288C
Database: Gene Ontology annotations
Description: Any process that results in a change in state or activity of a cell or an organism (in terms of movement, secretion, enzyme production, gene expression, etc.) as a result of detection of, or exposure to, an increase in the concentration of salt (particularly but not exclusively sodium and chloride ions) in the environment.
Identifier: GO:0042538
Synonyms: response to hyperosmotic salt stress
Parent terms: is a hyperosmotic response; is a response to salt stress
Child terms with annotated genes: cellular hyperosmotic salinity response (4)
Aspect: biological process
Evidence codes: IMP mutant phenotype

Genes annotated directly (2):
- CIN5 (Cin5p): involved in, IMP PMID:9559673
- MET22 (3'(2'),5'-bisphosphate nucleotidase): involved in, IMP PMID:8393782

Further genes annotated to more specific terms (4):
GUP2 CRZ1 CDC55 MSN1
